Organism: Mus musculus (genes given as human orthologs)
Source: Harmonizome dataset MPO Gene-Phenotype Associations
Set type: phenotype
Association: gene-phenotype associations from phenotyping studies of knockout mice
Measurement: association by various assays depending on phenotype

Genes (601):
AATF, ABCA12, ACACA, ACVR1, ADAM10, ADAM17, AFDN, AIFM1, AKT1, ALDH1A2, ALKBH1, AMER1, AMOT, ANK1, ANKRD11, ANO6, APC, APH1A, APOB, ARAP3, ARF4, ARHGAP1, ARHGAP35, ARID1A, ARNT,
ATF4, ATMIN, ATP2C1, AURKA, AURKB, AXIN1, B4GALT5, BAZ1B, BECN1, BIRC6, BLM, BMP2, BMP5, BMP7, BMPER, BMPR1A, BPTF, BRAF, BRCA1, BRCA2, BRD2, C1QBP, C3, CACNA1S, CADM1,
CAPRIN1, CARM1, CASP8, CBFA2T2, CCNF, CDC20, CDC42, CDKN1C, CENPA, CENPU, CERT1, CFL1, CHAT, CHD2, CHMP5, CHRD, CHRNG, CIAPIN1, CITED1, CITED2, CNBP, COL27A1, COL2A1, COMMD1, COPS5,
COPS8, COQ7, CPAP, CRB2, CREB1, CREBBP, CSE1L, CSF2, CSK, CSNK1D, CSNK2B, CTBP2, CTNNB1, CUBN, CUL1, CUL3, CUL4B, CUL7, CXCR4, CYCS, DAAM1, DAB2, DAD1, DAG1, DAP3,
DAXX, DCLRE1B, DDX11, DGAT2, DGKD, DIAPH3, DICER1, DISP1, DLD, DLG1, DNAJB6, DNAJC24, DNM1L, DNM3OS, DNMT3B, DOT1L, DPH1, DPH3, DPPA4, DSP, DYRK1A, DZIP1, E2F3, E2F4, E4F1,
ECSIT, EEF2, EFNB2, EGFR, EHMT2, ELF5, ELOA, ELOVL1, ELOVL4, ELP1, ENG, ENO1, EP300, EPB41L5, EPCAM, ERF, ERG, ERI1, ERN1, ERVFRD-1, ESRRB, ETS2, ETV2, EXOC4, EXT1,
F2, F2R, F3, FADD, FAM20B, FANCL, FBXW7, FBXW8, FEN1, FES, FGF10, FGF3, FGF8, FGF9, FGFR1, FGFR2, FGG, FHOD3, FKTN, FLI1, FLNC, FN1, FOS, FOSL1, FOXA2,
FOXB1, FOXH1, FOXJ1, FRS2, FST, FURIN, FXN, FZR1, G6PD, GAB1, GABPA, GADD45GIP1, GATA1, GATA4, GATA6, GATAD2A, GCM1, GHR, GJB2, GJB5, GJC1, GLG1, GLI2, GLI3, GLRX3,
GPC3, GPX4, GRB10, GRHL2, GRHL3, GRK2, GTF2I, GTF2IRD1, HAND1, HAND2, HDAC8, HELLS, HEMK2, HES1, HGF, HGS, HHAT, HIC1, HIF1A, HIRA, HLX, HMGCL, HNF1B, HNF4A, HS3ST1,
HS6ST1, HSD17B12, HSD17B7, HSP90B1, HSPA5, HSPD1, HSPG2, HTR2B, HTT, HUS1, HUWE1, ICMT, IGF2, IGF2BP1, IGF2R, IHH, IL11RA, IL6ST, IPMK, IRS1, ISL1, ITGB1, ITGB8, ITPK1, JAK2,
JARID2, JMJD6, KAT14, KAT2A, KCNH2, KCNQ1OT1, KDM2B, KDM6A, KDM8, KDR, KIDINS220, KIF11, KIF3A, KIF3B, KIF5B, KIT, KITLG, KLF2, KRAS, KRT8, LAMA1, LAMA5, LAMC1, LARP7, LATS2,
LDB1, LGR4, LHX1, LIAS, LIG1, LIG3, LIG4, LIMS1, LIN28A, LLGL2, LMNB1, LMO2, LMO4, LPAR4, LRP2, LRP6, LSR, MAD2L1, MAD2L2, MAEA, MAP2K1, MAP2K5, MAP3K7, MAPK1, MAPK6,
MAPK7, MARK2, MAX, MB, MCM9, MDM2, MDM4, MECOM, MED1, MED24, MED31, MEG3, MEN1, MESP1, MESP2, MEST, MET, METAP2, MFN1, MFN2, MGAT1, MGAT2, MIA3, MLST8, MNT,
MNX1, MORF4L1, MTCH2, MTERF4, MTHFD1, MTHFD1L, MTHFD2, MTOR, MYC, MYCN, MYH9, MYL1, NABP2, NASP, NBN, NCOA3, NCOA6, NCOR1, NCSTN, NDUFA13, NES, NFATC3, NFE2L1, NFIB, NIPBL,
NKX2-1, NKX2-5, NMNAT2, NODAL, NOG, NOTCH1, NOVA1, NPM1, NPRL3, NR5A2, NR6A1, NSD2, NSDHL, NUMB, NUP50, NUP98, NUSAP1, NXN, OPA1, OTX2, OVOL2, P4HA1, PAK1IP1, PAK2, PAK4,
PALB2, PATZ1, PAX6, PAXIP1, PDCD10, PDGFA, PDGFRA, PDHA1, PDIA3, PDPK1, PDPN, PDS5A, PEX2, PHGDH, PHLDA2, PICALM, PIGA, PIK3C3, PIK3CA, PIK3CB, PIKFYVE, PINX1, PIP5K1C, PISD, PITX2,
PKD1, PKNOX1, PLAC1, PLAG1, PLAGL1, PLK2, PLK4, PLOD3, PNPLA6, POFUT1, POLG, POLR2A, POMT2, PON3, POU2F1, PPARD, PPARG, PPP1R8, PPP2CA, PPP3R1, PRDM1, PRKAR1A, PRMT3, PROCR, PSEN1,
PTCH1, PTEN, PTH1R, PTK2, PTP4A2, PTPRB, PTPRJ, PXN, QKI, RAC1, RAD50, RAD51, RAD51C, RAD54L2, RAD9B, RAF1, RANGAP1, RAPGEF2, RASA1, RASIP1, RB1, RBBP6, RBL2, RBMS1, RBX1,
RDH10, REC8, RECK, REV3L, RHBDF1, RHEB, RICTOR, RNASEH1, RNASEH2B, ROR2, RPL24, RPL38, RPS6KB1, RRN3, RSPO3, RTEL1, RTTN, RXRA, SAFB, SALL4, SBDS, SCN5A, SCRIB, SEC24B, SENP1,
SHH, SIN3B, SIRT1, SKI, SLC17A6, SLC25A19, SLC2A1, SLC31A1, SLC34A2, SLC39A4, SLC40A1, SLC7A7, SLC8A1, SMAD1, SMAD2, SMAD4, SMAD5, SMARCAD1, SMARCC2, SMG1, SMO, SMOC1, SNAI1, SNAP25, SNX13,
SOCS3, SOD2, SOS1, SP1, SP2, SPTAN1, SPTBN1, SRF, SSBP3, SSR1, SSR3, STAC3, STAG1, STAT3, STK11, STX1A, STXBP3, SUCLA2, SUCO, SULF2, SUPV3L1, SURF1, SUZ12, TACC3, TAL1,
TASP1, TBX1, TBXT, TCEA1, TCF7L1, TDG, TERC, TFAP2C, TFB1M, TFDP1, TGFBR1, TGFBR2, TGS1, THOC1, TIAL1, TJP2, TLE3, TLN1, TMED2, TMOD1, TNIP1, TNNT2, TNNT3, TOP2B, TP63,
TPM1, TPT1, TRA2B, TRAF4, TRAIP, TRIM33, TRIM71, TRIP11, TRPM6, TRPM7, TSC1, TSC2, TSG101, TTBK2, TTN, TXN2, TXNRD1, UBC, UBP1, UBR4, UBR5, UGCG, USP22, USP7, USP9X,
VANGL2, VCAM1, VCAN, VCL, VEZF1, VPS53, WASF2, WASL, WNT3, WNT3A, WT1, XBP1, XIST, XRCC1, XRCC2, YAP1, YBX1, YWHAQ, YY1, ZBTB17, ZFP36L1, ZFPM1, ZFR, ZFX, ZMIZ1,
ZNF274

Gene set: abnormal prenatal body size
anomaly in the average body weight, height and/or length of an organism compared to controls at anytime prior to birth (Mammalian Phenotype Ontology, MP_0010866)
Link: http://www.informatics.jax.org/searches/Phat.cgi?id=MP:0010866
